Organism: Homo sapiens
Source: ChEA3 tissue library, osteoblast
Content: genes co-expressed with the factor in samples of this tissue

Co-expressed genes (300):
OSBPL9P2, RP11-96J15.1, NDUFB4P9, EIF1P1, AC009961.5, RP11-175I6.1, RP11-5G18.2, RP11-642E20.2, DNM1P48, IGLV4-60, LL22NC03-75A1.9, PCMTD1P3, RP11-121C1.1, RP11-142L4.2, RP11-4M23.7, RP11-627D16.2, RP4-738P15.4, PSMA3P1, Z95704.3, AC018892.9, RAMP3, MYCN, HMGB1P16, TPT1P8, CHRNA6,
WFDC6, TRBV29OR9-2, EIF2AP4, ALDH3A1, HSPA8P13, AC097713.5, GAL3ST3, PVALB, MUC20P1, OR11H4, ASNSP1, ZNF885P, AC099799.1, SPDYE1, PRSS51, ACSBG2, CTD-2410N18.1, AF228730.13, LGR5, TOX, PALMD, GMNC, RP1-37N7.6, CYP26B1, RGS5,
C3orf22, HSPE1P20, LGI1, ZNF705B, MTCO1P18, COL4A3, NALCN, RP11-20P5.2, ATP6V0E1P3, TAS2R1, RP1-69E11.3, RP11-107G24.3, RSPO2, FAM90A10, SBSPON, DKK2, OSGIN2, MTCO1P27, AC005077.5, CYP4F60P, EIF5P1, ZNF704, SLC4A9, CPA1, RP11-218C23.1,
MGAT3, CACNG4, SEMA5B, TMEM97P1, NANOS1, AC080125.1, ATP5MGP2, RELN, CTB-134H23.2, RP11-307O1.1, ECRG4, HMGB3P10, BARX1, SUGT1P2, FXYD4, RP11-205M3.1, RAET1E, KLHL2P1, UPF3AP1, CPAMD8, AC063976.1, RP11-1012A1.4, LYZL1, ALDH5A1, RP11-391L3.5,
CKS1BP3, RP11-339F13.2, RP4-581O6.1, KCNIP1, MAPRE2, HNRNPA1P28, DCLK2, VN1R110P, COL21A1, PDK3, ASNSP4, HMGN2P23, RP11-481E4.1, RP11-51F16.8, RP5-891H21.5, CALM1P1, RP11-436H11.1, HMGN2P3, SPDYE5, RWDD4P2, ITIH5, AC243587.1, HMGN2P5, RP3-437C15.1, EPPIN-WFDC6,
RDH10, CTD-2369P2.12, TRAM2, PPP1R14BP3, RP11-212D19.4, RPS26P34, RP11-263K19.8, FGF7P2, CCDC3, SKINT1L, AC079922.2, SPTLC1P1, SACK1H, RP5-1174J21.2, RP11-368J21.4, PLCE1, RP11-350E12.4, SNRPFP1, RPS20P24, RP11-681N23.1, RP11-474G23.1, RP11-761N21.2, BMS1P12, TSPYL6, CTD-2619J13.1,
CTB-63M22.1, TPSG1, RP11-520B13.8, MTND2P9, FUT3, MRPL50P2, RPL18AP3, RP11-713H12.1, ASPN, GS1-184P14.2, RP11-204M4.1, COX4I1P1, EEF1A1P16, EEF1A1P5, RP11-50B3.1, KNDC1, KCNMA1, RP11-688D15.1, AC009302.2, TRIM9, UGT2A1, RPL3P4, RPL36AP15, RP11-402P6.12, RPL36AP39,
POLR2MP1, AC024592.12, NPIPA7, MYPN, RP11-430C1.2, KRTAP5-2, STRCP1, TAS2R5, TERF1, EVX1, CH507-42P11.1, RP3-323B6.1, RP11-261C10.7, MTATP6P1, SLC2A12, YR211F11.2, RP11-281O15.2, PCDHB4, CH507-216K13.1, RP11-3J10.7, RHOT1P3, MTRNR2L7, BANF1P4, HMGB3P4, FKBP9P1,
ABCA3, TNP1, GSDMC, XAGE5, NBEAL1, STXBP6, RP11-244H3.4, MTND5P11, RP11-467I20.3, PRTN3, RP11-1084J3.1, COLGALT2, PDZD4, AC012314.19, RP11-447L10.1, MAL2, RP11-334L9.1, RPS4XP20, CES1, RPL36P18, TSPAN3, RP11-385D13.1, LDHAP4, CCR9, CCT7P1,
ZRSR2P1, NPM1P21, SNRPEP4, CTD-2244C20.1, RP11-4K3__A.3, RP11-231C14.4, KRT18P10, GUCY1A1, ZDHHC11, CTC-512J14.7, HERPUD2, FTH1P15, MT-ND2, COL8A1, RPL23AP75, AHCYL2, SOX18, RP11-234A1.1, ABCF2P1, RPL5P25, NPIPB9, LAMA5, PCDHGB4, CDC50B, AC009336.19,
NKX2-2, MUC20, EPB41L1, RP11-212D19.5, NPNT, CTD-2342I9.1, GJE1, SLC6A11, ACTG1P1, TFAMP1, RP11-216L13.17, OCLM, SLC47A1, FDX1P1, ARSK, HOXA4, EIF4HP1, PTPRK, CCDC172, TRH, EEF1A1P34, ALDH3A2, RPS26P6, JSRP1, FRMD4B,
GPR78, RP11-347C12.1, PDCD4, PRDM6, RGS11, ZNF610, TOB1, RPL12P32, GAPDHP70, RPL27P12, MTND1P8, CTD-3148I10.9, EPB41, FBXW11P1, OR13C6P, PPIAL4A, RPL6P27, DCC, CTIF, AC022210.2, SLC17A2, FAM90A11, FIGN, AC104843.3, NPIPA3

Transcription factor: PAX9 (paired box 9)
